MutSalpha complex binding
Bos taurus, Gene Ontology annotations

Binding to a MutSalpha mismatch repair complex.

Identifier: GO:0032407
Parent terms: is a mismatch repair complex binding
Aspect: molecular function
Evidence codes: IEA electronic annotation

Genes annotated directly (2):
- MLH1 (mutL homolog 1): contributes to, IEA
- PMS2 (PMS1 homolog 2, mismatch repair system component): contributes to, IEA

Genes annotated directly: enables, IEA (4):
ATR, MCM8, MUTYH, TREX1
